alpha-actinin binding
Mus musculus, Gene Ontology annotations

Binding to alpha-actinin, one of a family of proteins that cross-link F-actin as antiparallel homodimers. Alpha-actinin has a molecular mass of 93-103 KDa; at the N-terminus there are two calponin homology domains, at the C-terminus there are two EF-hands. These two domains are connected by the rod domain. This domain is formed by triple-helical spectrin repeats.

Identifier: GO:0051393
Parent terms: is a actinin binding
Child terms with annotated genes: muscle alpha-actinin binding (13)
Aspect: molecular function
Evidence codes: IDA direct assay; IEA electronic annotation; IPI physical interaction; ISO sequence orthology; ISS sequence or structural similarity

Genes annotated directly (8):
- Myot (myotilin): enables, ISO PMID:10958653
- Lrrc10 (leucine rich repeat containing 10): enables, IDA PMID:23236519
- Pdlim4 (PDZ and LIM domain 4): enables, ISO; IEA
- Cacna1c (calcium channel, voltage-dependent, L type, alpha 1C subunit): enables, ISS (occurs in heart); ISO
- Alms1 (ALMS1, centrosome and basal body associated): enables, IPI with Actn3 (has input Actn3) PMID:22693585; IPI with Actn4 (has input Actn4) PMID:22693585; IPI with Actn1 (has input Actn1) PMID:22693585; IPI with Actn2 (has input Actn2) PMID:22693585
- Xirp2 (xin actin-binding repeat containing 2): enables, IDA PMID:17046827
- Ptprt (protein tyrosine phosphatase receptor type T): enables, IDA PMID:16973135
- Adora2a (adenosine A2a receptor): enables, ISO; IEA

Genes annotated directly: enables, IEA; ISO (6):
Cacna1d, Dag1, Kcna5, Pkd2l1, Rara, Synpo2

Genes annotated directly: enables, ISO (7):
Itgb1 Kcnn2 Magi1 Nphs1 Pdlim2 Pkd2 Pparg

Further genes annotated to more specific terms (8):
- Pdlim7 (PDZ and LIM domain 7)
- Ttn (titin)
- Mypn (myopalladin)
- Nrap (nebulin-related anchoring protein)
- Pdlim1 (PDZ and LIM domain 1 (elfin))
- Pdlim3 (PDZ and LIM domain 3)
- Pdlim5 (PDZ and LIM domain 5)
- Ldb3 (LIM domain binding 3)
